Organism: Homo sapiens
Source: ChEA3 tissue library, osteoblast
Content: genes co-expressed with the factor in samples of this tissue

Co-expressed genes (300):
CLEC2A FOXO1B C2orf78 TNNC2 MYT1 RP11-345F18.1 LRRC26 GKAP1 SSX2 PDE6C C1orf54 CTB-25J19.1 HHATL SIGLEC22P MLIP HNRNPH1P2 CDNF LGALS4 RP11-98P2.1 C19orf81 MTCYBP29 POTEM RPS3AP47 PRAP1 GUCA2B
RPSAP14 SYCE1L RPL7P61 RP11-270C12.3 TRIM43B TEX47 OR5M13P GSG1L2 PRSS29P RP11-603J24.7 FDX1 CTD-2396E7.7 LL22NC03-88E1.17 OR1E3 RP11-693I21.1 RPL19P18 OR7A15P RAB28P1 ADAM2 OR7E145P UBE2WP1 HMX2 TMPRSS11E GNGT2 MTCO3P20
IGLV6-57 CYP4F44P INSM2 RP11-515C16.1 UGT2B28 GOLGA5P1 OR51A8P TRAJ42 RP11-630H24.3 OSBPL9P4 SOX14 IGHV1-3 RP11-496B10.1 AC138623.1 AF228730.5 BCRP6 DHFRP2 DUXAP3 KRT18P43 RP11-399L7.3 RP11-463J7.3 RP11-507F16.1 RPSAP65 TRAPPC2P7 AC009892.2
AC079907.1 RBMY1F RP11-104D21.2 RP11-10F11.3 RP11-191L9.5 RP11-393B14.2 RP11-488I4.2 RP11-812E19.13 ELOCP12 ELOCP6 TRBV7-7 VN1R65P CTB-49A3.1 FLT1P1 HMGN2P22 LOC401913 MED13P1 MTND1P17 OR4A21P RHAG RP11-12N13.2 RP11-368M16.8 RP11-424I3.1 RPL12P5 ZNF965P
RP11-508N22.6 TRAJ16 AC006326.3 CKS1BP7 RP11-358D17.1 CTD-2037K23.1 RNF19BPY AC009541.1 RP11-583F24.3 RP11-158I3.1 RP11-263C16.2 RP11-580P21.1 RP11-169D4.3 CETN1 RBMY1J OR4A5 RP11-427E4.1 PKP4P1 MARK2P5 AF013593.1 TCEAL5 GU182352.1 OR6C64P RP1-101K10.4 RPS23P6
CLK3P2 AC004022.8 OR1D3P RP11-134L4.2 BCL9P1 RP11-690D19.1 REM2 RP11-218F4.2 RP11-759A9.2 RP11-404F10.5 LGALS7 FAM30B FRG2IP OR4C7P RP11-3K16.1 RP11-639F1.2 CH17-124M20.1 UGT2B27P GSTA9P CTD-2014B16.1 GOLM2P1 TUBB8P4 AC087499.5 LHX3 NUP62CL
AC073476.1 KRTAP4-4 RP11-107P7.6 KRT126P CRYBA1 MTCO2P31 RP5-1128N12.2 RP13-726E6.2 RP11-229C3.4 RP11-247I13.6 DEFB105A PNLIPRP2 CTD-3236F5.1 RP11-432M8.9 CFAP141 SATL1 U82671.8 RP11-592N21.1 TARM1 C8orf44 TEX13D OTOP2 RPA2P2 AMMECR1LP1 RP1-249H1.3
AC010412.1 AC022405.1 RP11-521C20.1 IGLV2-23 TAAR4P OR4F15 MEIG1 WNT10A LYZL2 DEFB118 OLFM3 LCE1E BORCS7-ASMT OR2T35 IFTAP OR2W5 OR7E156P RP11-321E2.8 RP11-321E2.9 DEFB4B CTD-2651C21.3 OR4C48P MRPL15P1 POLR3GL MTATP6P9
RP11-716D19.1 CTB-70D19.1 RPL30P12 HBA1 SNX18P23 AC007969.5 LMX1A RPL23AP36 RP11-662I13.1 DNAJB5P1 GAPDHP51 IL23R MTND2P8 GCNT1P5 OR2AK2 RPL17P2 ZNF101P1 RP3-344J20.3 RP11-613M5.2 LCE1C KRTAP10-2 LUZP6 CELF3 ZNF648 MSMB
RP11-641C17.4 SEMG2 SERPINA2 RP4-789D17.4 IL22RA2 RP11-844G16.1 CICP11 RP11-10G12.1 AC055733.1 RP11-549A6.1 TMEM52 UGT1A10 RP5-1055C14.6 LINC02694 MORN2 CTD-2026D20.3 SUMO2P17 OR1I1 FEM1AP3 DNAJC19 ACYP1 PRAMEF33 ACTR3BP2 RP11-38C17.1 CYSRT1
CHCHD4P4 RP4-539M6.18 CEACAMP9 OR4F17 APOC3 FAM24A KCNJ16 RP1-59B16.1 PRYP3 MED30 AC138517.5 RP11-210H10__A.1 RAB44 RP11-476I15.6 SNX18P14 LMOD3 LINGO4 HMGN2P31 PRR23C KRTAP10-12 RP1-190J20.2 RP11-83J16.1 SLC2A4 HNRNPCP9 RP11-151G12.2
OR7C2 OTOL1 RP11-316E14.2 RPL24P7 IGFL1 FGF19 LRAT SAMD7 SLC22A10 HBQ1 PIGFP2 ITGA2B RPL31P61 RP11-398J16.1 GPR149 C7orf33 KNG1 RP11-1016B18.1 AC131097.4 NPM1P30 KRT18P50 KRT222 RP11-3L10.3 COX11 AC006335.11

Transcription factor: XPA (XPA, DNA damage recognition and repair factor)
